Organism: Rattus norvegicus
Source: Alliance of Genome Resources disease annotations
Evidence codes: IEA electronic annotation

Associated genes (1):
- Fzd2 (frizzled class receptor 2): implicated via orthology, IEA based on FZD2 (Hsa)

Disease: omodysplasia 2
An omodysplasia that is characterized by shortened humeri, dislocated radial heads, shortened first metacarpals, craniofacial dysmorphism, and variable genitourinary anomalies and that has material basis in heterozygous mutation in the FZD2 gene on chromosome 17q21.
Identifier: DOID:0080845
Synonyms: FZD2-RELATED CONDITION; OMOD2; omodysplasia, autosomal dominant
Parent terms: is a autosomal dominant disease; is a omodysplasia; is a Facies
